# hexose biosynthetic process (GO:0019319)

Organism: Caenorhabditis elegans
Source: WormEnrichr library GO Biological Process AutoRIF Predicted zscore
Set type: genes predicted for the term from their co-expression with genes already linked to it

Genes (200):
nhr-88, pitp-1, cka-2, nhx-4, unc-2, camt-1, sma-9, K05F1.6, crim-1, jun-1, F20D6.11, bar-1, ptl-1, hlh-30, unc-82, F28C1.3, vhp-1, lev-10, cebp-1, M60.4, inpp-1, nhr-182, mrp-1, C14A4.12, aakg-1,
T01E8.1, nrx-1, pde-1, prk-2, pry-1, dgk-5, ZK131.11, W05B5.1, Y43F8C.3, hda-4, tank-1, lat-2, klf-1, atgp-1, cdh-1, unc-14, mgl-2, nkb-1, itx-1, K03A11.5, unc-16, mbl-1, mlk-1, F32B5.6, rskn-2,
nlg-1, bam-2, T13H5.1, lin-18, egl-4, gei-1, unc-36, exc-5, unc-9, lim-9, gcy-22, fmil-1, B0198.3, nhr-120, soc-2, rpy-1, set-18, unc-105, eat-17, kin-1, C30F12.5, bug-1, rbc-1, B0546.3, unc-103,
madf-9, syx-2, pck-1, ifbp-1, shn-1, cest-26, saeg-1, eat-6, igeg-1, Y34B4A.4, che-12, ZC247.2, aat-5, unk-1, klp-4, prk-1, tax-6, ccch-1, exc-7, C34F6.10, coel-1, hif-1, egl-10, unc-49, acy-3,
mef-2, F32B5.7, ptp-3, F46G10.2, dlk-1, wdr-62, ncx-2, T12A7.2, F21D12.3, C45G7.13, egl-19, mdl-1, plc-1, glt-4, unc-73, unc-53, pef-1, Y55B1BL.1, kin-29, ZC190.4, F22B7.1, acs-17, slo-1, Y71G10AR.4, Y54G2A.11,
hir-1, R05G6.10, kin-2, ace-2, nhr-144, gap-1, lin-59, tps-1, ncr-1, frm-7, Y43E12A.2, jph-1, xbx-5, nep-11, egl-8, pde-6, K02A6.3, wdfy-3, abts-3, unc-13, nep-2, aakg-4, ist-1, kcc-2, ckr-2,
F47G3.1, cpna-1, nhr-5, par-1, shl-1, pat-12, feh-1, ceh-18, gfrl-1, lin-14, nhr-3, toe-4, islo-1, daf-5, nhr-45, ncs-2, gpcp-1, nhr-1, ptp-1, tub-2, pde-4, pxl-1, tom-1, zfh-2, dkf-2,
mpz-1, tbc-14, Y70G10A.3, lin-2, mca-3, dnbp-1, lfe-2, srr-4, unc-43, dapk-1, trk-1, gpx-2, dep-1, gpa-17, nhr-14, olrn-1, mnk-1, ZK470.2, deb-1, egl-44, lec-3, lpr-2, snf-3, tpa-1, C44H9.5
